Organism: Mus musculus
Source: MSigDB 2026.2.Mm, Mammalian Phenotype Ontology

Members (65):
- Slc12a6 (solute carrier family 12, member 6)
- Pcdh15 (protocadherin 15)
- Arsa (arylsulfatase A)
- Slc9a1 (solute carrier family 9 (sodium/hydrogen exchanger), member 1)
- Rgn (regucalcin)
- Kcnq1 (potassium voltage-gated channel, subfamily Q, member 1)
- Espn (espin)
- Clic5 (chloride intracellular channel 5)
- Ndp (Norrie disease (pseudoglioma) (human))
- Scarb2 (scavenger receptor class B, member 2)
- Myo7a (myosin VIIA)
- Mcoln3 (mucolipin 3)
- Cacna1d (calcium channel, voltage-dependent, L type, alpha 1D subunit)
- Tub (TUB bipartite transcription factor)
- Usp53 (ubiquitin specific peptidase 53)
- Tbx1 (T-box 1)
- Gabra5 (gamma-aminobutyric acid type A receptor subunit alpha 5)
- Slc4a7 (solute carrier family 4, sodium bicarbonate cotransporter, member 7)
- Apoe (apolipoprotein E)
- Tomt (transmembrane O-methyltransferase)
- Tmtc4 (transmembrane and tetratricopeptide repeat containing 4)
- Polg (polymerase (DNA directed), gamma)
- Pou4f3 (POU domain, class 4, transcription factor 3)
- Gabrb3 (GABRB3, gamma-aminobutyric acid type A receptor subunit beta 3)
- Idua (iduronidase, alpha-L)
- Kcnj10 (potassium inwardly-rectifying channel, subfamily J, member 10)
- Myo15a (myosin XVA)
- Clrn1 (clarin 1)
- Cdh23 (cadherin related 23 (otocadherin))
- Kcne1 (potassium voltage-gated channel, Isk-related subfamily, member 1)
- Igf1 (insulin-like growth factor 1)
- Fbxo2 (F-box protein 2)
- Ap3d1 (adaptor-related protein complex 3, delta 1 subunit)
- Casp3 (caspase 3)
- Srrm4 (serine/arginine repetitive matrix 4)
- Phex (phosphate regulating endopeptidase homolog, X-linked)
- Slc12a7 (solute carrier family 12, member 7)
- S1pr2 (sphingosine-1-phosphate receptor 2)
- Eya1 (EYA transcriptional coactivator and phosphatase 1)
- Gpx1 (glutathione peroxidase 1)
- Nfkb1 (nuclear factor of kappa light polypeptide gene enhancer in B cells 1, p105)
- Loxhd1 (lipoxygenase homology domains 1)
- Slc17a8 (solute carrier family 17 (sodium-dependent inorganic phosphate cotransporter), member 8)
- Sod1 (superoxide dismutase 1, soluble)
- Tmprss3 (transmembrane protease, serine 3)
- Mpv17 (MpV17 mitochondrial inner membrane protein)
- Atp8a2 (ATPase, aminophospholipid transporter-like, class I, type 8A, member 2)
- Slc7a8 (solute carrier family 7 (cationic amino acid transporter, y+ system), member 8)
- Marveld2 (MARVEL (membrane-associating) domain containing 2)
- Ush1c (USH1 protein network component harmonin)
- Gfi1 (growth factor independent 1 transcription repressor)
- Grxcr1 (glutaredoxin, cysteine rich 1)
- Prps1 (phosphoribosyl pyrophosphate synthetase 1)
- Synj2 (synaptojanin 2)
- Atp2b2 (ATPase, Ca++ transporting, plasma membrane 2)
- Myo6 (myosin VI)
- Adgrv1 (adhesion G protein-coupled receptor V1)
- Tmie (transmembrane inner ear)
- Gabrb2 (gamma-aminobutyric acid type A receptor subunit beta 2)
- Ngfr (nerve growth factor receptor (TNFR superfamily, member 16))
- Slc26a5 (solute carrier family 26, member 5)
- Pjvk (pejvakin)
- Kit (Kit proto-oncogene receptor tyrosine kinase)
- Elmod1 (ELMO/CED-12 domain containing 1)
- Tmc1 (transmembrane channel-like gene family 1)

Gene list: MP_COCHLEAR_GANGLION_DEGENERATION
loss of neural cell bodies in the group of nerve cell bodies that conveys auditory sensation from the organ of Corti to the hindbrain
Exact source: MP:0002857
